Gene list: GTPase binding (GO:0051020)
Species: Caenorhabditis elegans
Database: WormEnrichr library GO Molecular Function GeneRIF Predicted zscore
Set type: genes predicted for the term from their co-expression with genes already linked to it

Genes (200):
tba-5, F32B5.7, rig-1, ddr-2, grk-2, lgc-39, ddr-1, Y97E10AR.1, gei-8, miz-1, F28E10.1, hda-4, F47G4.4, elks-1, bam-2, ptl-1, tpa-1, dop-5, ilcr-1, madd-4, ZK265.7, mig-38, zoo-1, unc-10, gpb-1,
lev-10, rbc-1, snx-27, ptp-1, spc-1, trk-1, dpy-21, olrn-1, rpm-1, unc-103, mfsd-6, unc-79, sipa-1, syg-2, cfi-1, jac-1, unc-36, tol-1, unc-13, Y73F8A.5, sup-37, lrch-1, K09F5.6, dep-1, lin-17,
madd-2, lst-6, slo-1, unc-80, egl-8, sma-9, mgl-3, che-12, syd-2, sax-7, unc-73, lin-14, unc-2, frm-8, ldb-1, cest-19, egl-10, rbf-1, egl-2, tub-2, cha-1, toca-1, Y54G2A.26, ubc-17, F33G12.6,
dmsr-8, dyn-1, max-1, inx-1, frm-3, anoh-2, ncam-1, daf-5, Y39G10AR.11, plx-1, rhgf-1, ZK287.1, set-16, zfp-1, lin-59, T04C9.1, ccb-1, wdfy-3, rga-9, unc-14, ctbp-1, egl-19, cls-3, plx-2, ida-1,
W03G11.4, marc-5, mig-39, unc-26, F25F8.1, daf-3, unc-53, magi-1, Y43F8C.3, unc-16, M02E1.1, unc-104, cdka-1, jip-1, glc-3, C29H12.6, toe-4, twk-39, plc-1, cpna-5, unc-7, ckr-2, C03H5.6, dgk-1, hif-1,
trp-2, gbb-1, arcp-1, hst-3.2, fmil-1, fmi-1, dip-2, lad-2, syg-1, H10E21.5, sax-3, rgs-6, pac-1, F26F12.3, shn-1, sad-1, B0198.3, dgk-3, mpz-1, tbc-8, unc-33, cdh-1, F46H5.4, qui-1, unc-51,
nlr-1, Y64G10A.7, nhl-3, T28D6.4, ptp-3, nca-2, cla-1, jnk-1, mapk-15, K05F1.6, zag-1, gpcp-1, cam-1, dlg-1, R04E5.8, twk-2, bug-1, F54C8.6, pitp-1, zfh-2, rimb-1, daf-19, M03C11.1, sul-2, let-526,
unc-41, gpa-7, aex-3, unc-18, F10E7.9, ten-1, che-3, unc-31, gogo-1, nrx-1, grk-1, unc-44, vab-1, apa-2, unc-9, cbp-1, klc-2, kvs-3, unc-70, vab-15, syd-1, DH11.5, lrk-1, egl-27, rpi-2
